Organism: Homo sapiens
Source: Harmonizome dataset Biocarta Pathways
Set type: pathway
Association: protein-pathway associations from curated pathways
Measurement: association by literature curation

Genes (9):
CRADD BAG4 TRADD TNFRSF1A BIRC3 MADD TNF TRAF2 RIPK1

Gene list: sodd/tnfr1 signaling pathway
Link: http://cgap.nci.nih.gov/Pathways/BioCarta/h_soddPathway
